# endoribonuclease inhibitor activity

Organism: Sus scrofa
Source: Gene Ontology annotations
Aspect: molecular function
Evidence codes: IBA biological aspect of ancestor; IEA electronic annotation

Binds to and stops, prevents or reduces the activity of endoribonuclease.

Genes annotated directly (2):
- ABCE1 (ATP binding cassette subfamily E member 1): enables, IEA
- TMBIM6 (transmembrane BAX inhibitor motif containing 6): enables, IBA; IEA

Identifier: GO:0060698
Parent terms: is a ribonuclease inhibitor activity
